# GTEx Brain 20-29 vs 40-49

Organism: Homo sapiens
Source: Harmonizome dataset GTEx Tissue-Specific Aging Signatures
Set type: tissue sample
Association: gene-tissue sample associations by differential expression of gene across tissue samples
Measurement: gene expression by RNA-seq

aging signature described by "GTEx [Tissue] [Background Age] vs [Sample Age]" (Genotype Tissue Expression)

Increased expression (250):
CA5A, AP1G2-AS1, PRADX, TRGC2, C14orf93, SPAAR, ACACB, GCDH, CDC16, LOC100421173, ITGB4, ZNF603P, TMEM216, KLF15, TAF8, ERMARD, WARS2-AS1, GJC3, IZUMO4, METAP1D, SLC19A3, AZGP1, POU2F1-DT, DBR1, CFI,
CYP21A2, IL17RC, GTF2IRD2, SLC2A4RG, CFB, XPNPEP3, PLA1A, HIF3A, RUFY1, LPIN3, THADA, NPIPB6, GSTP1, GLMP, ZNF763, COX15, ZNF438, DICER1-AS1, HERPUD2, CD79B, INTS14, PTH1R, RAMP2, CD34, SLC43A1,
COG7, TXNIP, MTHFSD, CP, NOL3, VNN2, ZFPL1, TUT1, PLSCR3, ZBTB3, TERF1P7, ATOH8, KRT10-AS1, RRAS, FAM107A, VSIG10, ZNF766, EVC2, KATNIP, MATN3, CNPY4, EFEMP2, PLIN5, SLC52A3, CHEK1,
ADH1B, DNAJC27-AS1, USP40, LINC01411, EPHX1, LINC00910, SCARNA17, TRIP6, PLIN1, BORCS8-MEF2B, CDA, EIF4EBP3, CCDC15, DHX58, KLHL24, MXI1, RGCC, COX4I2, DNAJB6P1, TIPIN, TTC27, OMA1, PHYHD1, CDH20, ITPKB,
TRGC1, IFITM3, ADI1, LIPT1, ZKSCAN3, FAM167B, LOC124906209, SAXO4, ANAPC4, ZFP2, CASTOR1, SENCR, KCTD18, UNC5CL, SLC25A28, PGAP3, PCSK4, NFE2, PLIN4, PLAAT4, PIGV, UHRF1, LOC105370941, SLC14A1, HIRIP3,
SMN2, UCN, PSKH1, SIX5, OLAH, ACSS3, WASH6P, CREBRF, LFNG, SCAT8, IFITM1, NR1H3, SLC35H1, CLEC4E, DISP1, C5, PITPNA-AS1, GEMIN8, LGALS3, GMNN, MTA1-DT, FCGBP, ZFYVE21, ZNF143-AS1, UNG,
LDLRAD4-AS1, ZNF691, ABHD1, LGI4, SULT1B1, TTC23, SNAPIN, NUP37, CETN3, DHODH, PJVK, SAPCD1, ERBB2, CD72, ROBO3, OLFML2A, MYL3, PLCD1, TCEA3, GINS2, SRP14-DT, CHST14, POP5, PARP10, GGT5,
RWDD3, PBXIP1, VEGFD, TMEM225B, TRIM45, FTSJ3, TST, IRF3, ZBED5-AS1, RNF135, LINC01144, PRODH, RECQL5, LINC03002, CR1, NTN5, PANTR1, DIP2C-AS1, CYP2J2, IFI27, GOLGA1, MOCS1, GAS1, PAQR5-DT, GFAP,
ZKSCAN8P1, NECAP2, LMOD1, AQP1, ABHD4, NUPR1, AGTRAP, MYOT, RYK, CBY1, NOSTRIN, MDK, TPP1, NLRC3, ARMC12, NAGS, RPS27L, ZSCAN31, LOC124901151, TENT5B, CLDN5, POLI, ZMAT1, TAX1BP3, KIF6,
LOC105370169, VWF, ZNF18, AP3B1, GHRLOS, SMC2-DT, SLC1A7, MT1F, ATRAID, SMU1, DET1, USP51, ORAI3, COXFA4L2, STXBP4, DHRS12, LINC03052, TMC4, PDCD6IP-DT, KIF19, CRB2, PPDPF, CA5B, MTMR3, PLEKHF1

Decreased expression (249):
NUTM2B-AS1, FRG1CP, ZNG1DP, BLTP2, PVR, FMNL1, UCK2, RPS6KA3, IDH3A, PLEKHB2, PCDHA1, PRPS1, DNAJB5, SRD5A1, ARG2, SLC25A19, ZNF790-AS1, PLAGL1, ZC3H15, PPTC7, SLC4A7, GPR3, SMAP2, SLC35G1, RAB39B,
DCUN1D5, LGALS8, CAMSAP1, CKS2, HMGA1, EPB41L1, HLA-DPB2, EGR1, LRRC59, BEND6, LOC728485, RGS8, PRKCZ, CYRIB, NUDT15, LINC02803, LONRF2, NUP93, GABARAPL1, EAF1, SMIM17, MYO5A, NRBF2, FOSB, IGFBPL1,
STARD4, GRK5, SH3BP5, RIMKLA, NYAP2, EFR3B, DNAJC27, UBQLN1, RAD23B, INPP5F, ROBO2, MLLT11, WDR82, MLX, GPR158, SMAP1, INSIG2, RFX5, CALN1, TTC9, JAZF1, RNF41, ORAI2, NDEL1, INPP4A,
HIVEP2, BICD2, COL19A1, RNF19B, TOR1A, KIF3C, G3BP2, PANX1, SLC9B2, STK24, B3GALNT2, AKAP12, NAA50, HIVEP3, ZNF697, SGCZ, ANKRD34C-AS1, HYOU1, GALNT11, DNAJA4, LDHA, APBA1, RGS7BP, CERS6, CRACD,
NOLC1, PCBP1, FAM66C, VTI1A, PTPN20, EARS2, DUSP3, CBL, CLCN4, TCAF1P1, PLXNA4, ATRN, PTPRE, APAF1, KIF3B, SEC23A, SLC25A4, OLA1, MOAP1, ATP2A2, SIAH3, TMEM178B, PPP3CB, VLDLR-AS1, NIPA2,
MAPK9, B4GALT6, PDCD2, GRB2, ANKRD11, ING2, ATP1A1, HCCS, RAB39A, GNPNAT1, SLC7A14, CYCS, RAPH1, KLRG1, PNMA1, ATP5MC3, SYNJ1, SELENOI, ATP5F1B, GPAT3, PMM2, KDM7A-DT, SGIP1, MEF2A, TRMT61B,
CIAO1, ACTR10, RAB3C, PGK1, STOX2, CD274, DCLK1, NALCN, RNMT, PEG10, AFAP1, NRIP3, TBC1D9, NDRG3, PRDM4-AS1, MED26, NRG1, ILRUN, SLC25A44, MYCBP2, ZNF229, PAFAH1B1, HECTD4, NBEA, TTYH3,
YWHAG, CCSER2, SNCA, GASK1B-AS1, DYNC1LI1, TMEM183A, ACTRT3, PCDHAC2, DMXL2, MAP2K4, ZFYVE9, TMEM70, ITGB1BP1, TIMCC, ARHGEF9, MAPRE2, ACLY, FAM3C, SPTB, TMEM182, CRTAC1, TMEM35A, CADPS, EID2, DYNC1I1,
FRRS1L, C17orf107, EIF4A2, RALGPS2, TRIM37, AFF3, STMN2, NECAP1, EHBP1, UQCRHL, RAB15, HNRNPA0, NR4A3, ARL10, FAXC, NDUFAF4, VHL, FBXL18, MAGEF1, CASK, TARS1, UBE3C, PIK3CB, ASAP2, PDHX,
NPPC, OXCT1, AREL1, ARHGAP20, MAP7D2, UBE3A, ACSL4, CNST, SEPHS2, BOLA3-DT, BLTP3B, KLHL18, MGAT3, MIEF1, CIDECP1, HSPA8, ASAH2, NEGR1, GOT1, CORO1A, LRIG2-DT, AFG3L2, ARHGAP44, ZNF286A
